Relations of Homo sapiens ERI2 in MSigDB transcription factor motif sets, through Pathway Commons

ERI2 has its expression controlled by ELK1; ETS1.